Disease: ductal carcinoma in situ
Species: Caenorhabditis elegans
Database: Alliance of Genome Resources disease annotations
Description: A breast carcinoma in situ that is characterized by being non-invasive, not having spread outside of the duct into the surrounding breast tissue, has material basis in abnormally proliferating cells, derives from epithelial cells.
Identifier: DOID:0060074
Synonyms: DCIS; ductal breast carcinoma in situ; Intraductal Carcinoma; intraductal carcinomas; noninfiltrating intraductal carcinoma; noninfiltrating intraductal carcinomas
Parent terms: is a breast carcinoma in situ; is a Ductal Carcinoma
Child terms with annotated genes: mammary Paget's disease (1)
Evidence codes: IEA electronic annotation

Associated genes (33):
- bir-1 (Chromosomal passenger complex protein bir-1): marker via orthology, IEA based on BIRC5 (Hsa)
- bir-2 (Baculoviral IAP repeat-containing protein bir-2): marker via orthology, IEA based on BIRC5 (Hsa)
- brc-1 (Breast cancer type 1 susceptibility protein homolog;RING-type E3 ubiquitin transferase BRCA1): marker via orthology, IEA based on Brca1 (Rno)
- C01G5.5 (NADP-dependent oxidoreductase domain-containing protein): marker via orthology, IEA based on AKR1C3 (Hsa)
- C07D8.6 (NADP-dependent oxidoreductase domain-containing protein): marker via orthology, IEA based on AKR1C3 (Hsa)
- C56G3.2 (NADP-dependent oxidoreductase domain-containing protein): marker via orthology, IEA based on AKR1C3 (Hsa)
- ced-3 (Cell death protein 3 subunit p17): marker via orthology, IEA based on CASP6 (Hsa)
- ced-9 (Apoptosis regulator ced-9): marker via orthology, IEA based on BCL2 (Hsa)
- cki-2 (Cyclin-dependent kinase inhibitor domain-containing protein): marker via orthology, IEA based on CDKN1A (Hsa)
- cri-2 (Putative metalloproteinase inhibitor tag-225): marker via orthology, IEA based on TIMP2 (Hsa), TIMP4 (Hsa)
- cyd-1 (G1/S-specific cyclin-D): marker via orthology, IEA based on CCND1 (Hsa) | implicated via orthology, IEA based on CCND2 (Hsa)
- dct-1 (NIP3 homolog): marker via orthology, IEA based on BNIP3 (Hsa)
- exc-15 (NADP-dependent oxidoreductase domain-containing protein): marker via orthology, IEA based on AKR1C3 (Hsa)
- F53F1.2 (NADP-dependent oxidoreductase domain-containing protein): marker via orthology, IEA based on AKR1C3 (Hsa)
- hif-1 (Hypoxia-inducible factor 1;PAS domain-containing protein): marker via orthology, IEA based on HIF1A (Hsa)
- K03B8.6 (uncharacterized protein): marker via orthology, IEA based on MMP9 (Hsa)
- kin-32 (Inactive tyrosine-protein kinase kin-32): marker via orthology, IEA based on PTK2 (Hsa)
- let-23 (Receptor tyrosine-protein kinase let-23;receptor protein-tyrosine kinase): marker via orthology, IEA based on ERBB2 (Hsa), ERBB4 (Hsa); IEA based on ERBB2 (Hsa), ERBB3 (Hsa)
- lin-12 (lin-12/Notch intracellular domain): implicated via orthology, IEA based on NOTCH4 (Hsa)
- nex-3 (Annexin): marker via orthology, IEA based on ANXA1 (Hsa)
- pak-1 (Serine/threonine-protein kinase pak-1): implicated via orthology, IEA based on PAK2 (Hsa)
- pkc-2 (Protein kinase C;Protein kinase C-like 2): marker via orthology, IEA based on PRKCA (Hsa)
- src-1 (Tyrosine protein-kinase src-1): implicated via orthology, IEA based on SRC (Hsa)
- src-2 (Tyrosine protein-kinase src-2): implicated via orthology, IEA based on SRC (Hsa)
- sta-1 (Signal transducer and activator of transcription 1): marker via orthology, IEA based on STAT5A (Hsa)
- timp-1 (NTR domain-containing protein): marker via orthology, IEA based on TIMP2 (Hsa)
- top-2 (DNA topoisomerase 2 top-2): marker via orthology, IEA based on TOP2A (Hsa)
- trt-1 (Telomerase reverse transcriptase): marker via orthology, IEA based on TERT (Hsa)
- ver-1 (Protein ver-1): marker via orthology, IEA based on FLT1 (Hsa)
- ver-3 (Tyrosine-protein kinase receptor ver-3): marker via orthology, IEA based on FLT1 (Hsa)
- ver-4 (Tyrosine-protein kinase receptor ver-4): marker via orthology, IEA based on FLT1 (Hsa)
- ZC443.1 (NADP-dependent oxidoreductase domain-containing protein): marker via orthology, IEA based on AKR1C3 (Hsa)
- zmp-5 (Peptidase metallopeptidase domain-containing protein): marker via orthology, IEA based on MMP2 (Hsa)
